Organism: Homo sapiens
Source: Enrichr library PheWeb 2019
Set type: genes mapped to variants associated with a trait
Resource: http://pheweb.sph.umich.edu/

Genes (15):
- AC008394.1
- BATF (basic leucine zipper ATF-like transcription factor)
- CAMK1G (calcium/calmodulin dependent protein kinase IG)
- CCNH (cyclin H)
- FBXO33 (F-box protein 33)
- FMO5 (flavin containing dimethylaniline monoxygenase 5)
- GMNC (geminin coiled-coil domain containing)
- NPNT (nephronectin)
- PPARGC1A (PPARG coactivator 1 alpha)
- RASA1 (RAS p21 protein activator 1)
- SGCZ (sarcoglycan zeta)
- SLC12A6 (solute carrier family 12 member 6)
- TXNL1 (thioredoxin like 1)
- UBE3C (ubiquitin protein ligase E3C)
- ZFP64 (ZFP64 zinc finger protein)

Gene list: Obstructive genitourinary defect
